Disease: autosomal recessive limb-girdle muscular dystrophy type 2F
Species: Homo sapiens
Database: Alliance of Genome Resources disease annotations
Description: An autosomal recessive limb-girdle muscular dystrophy that has material basis in mutation in the sarcoglycan-delta gene (SGCD).
Identifier: DOID:0110280
Synonyms: autosomal recessive limb-girdle muscular dystrophy 6; DELTA-SARCOGLYCANOPATHY; LGMD2F; LGMDR6; limb-girdle muscular dystrophy 2F; limb-girdle muscular dystrophy due to delta-sarcoglycan deficiency
Parent terms: is a autosomal recessive limb-girdle muscular dystrophy
Evidence codes: IAGP association of genotype and phenotype; IEA electronic annotation

Associated genes (1):
- SGCD (sarcoglycan delta): implicated via orthology, IEA based on Sgcd (Mmu), sgcd (Dre) | implicated, IAGP
